delta-catenin binding
Sus scrofa, Gene Ontology annotations

Binding to the delta subunit of the catenin complex.

Identifier: GO:0070097
Parent terms: is a protein binding
Aspect: molecular function
Evidence codes: IEA electronic annotation

Genes annotated directly: enables, IEA (6):
- CCDC85B (coiled-coil domain containing 85B)
- DACT1 (dishevelled binding antagonist of beta catenin 1)
- DACT3 (dishevelled binding antagonist of beta catenin 3)
- PLPP3 (phospholipid phosphatase 3)
- PTPRJ (protein tyrosine phosphatase receptor type J)
- PTPRT (protein tyrosine phosphatase receptor type T)
